Organism: Homo sapiens
Source: Harmonizome dataset GAD Gene-Disease Associations
Set type: disease
Association: gene-disease associations curated from genetic association studies
Measurement: genetic association by data aggregation from genome-wide association and other genetic association studies

Genes (7):
- NRAS (NRAS proto-oncogene, GTPase)
- MLH1 (mutL homolog 1)
- BRAF (B-Raf proto-oncogene, serine/threonine kinase)
- HLA-DRB1 (major histocompatibility complex, class II, DR beta 1)
- PTPRJ (protein tyrosine phosphatase receptor type J)
- HRAS (HRas proto-oncogene, GTPase)
- KRAS (KRas proto-oncogene, GTPase)

Set: carcinoma, papillary; thyroid neoplasm; thyroid neoplasms
disease cluster belonging to disease group cancer (Genetic Association Database)
